tropicamide
Homo sapiens, DSigDB

Evidence: text mining of abstracts

Genes named with it (1):
- RHO (rhodopsin): PMID 21303544, 20508653, 24557758, 22319506, 20151767, 23701974
